Organism: Macaca mulatta
Source: Gene Ontology annotations
Aspect: biological process
Evidence codes: IBA biological aspect of ancestor; IEA electronic annotation

Genes annotated directly (1):
- SYCE3 (synaptonemal complex central element protein 3): involved in, IEA; IBA

Genes annotated directly: involved in, IEA (8):
- MEIOB (meiosis specific with OB-fold)
- MND1 (meiotic nuclear divisions 1)
- PSMC3IP (PSMC3 interacting protein)
- RNF212 (ring finger protein 212)
- RNF212B (ring finger protein 212B)
- SHOC1 (shortage in chiasmata 1)
- SYCP1 (synaptonemal complex protein 1)
- UBR2 (ubiquitin protein ligase E3 component n-recognin 2)

Genes annotated directly: involved in, IBA; IEA (5):
CCNB1IP1, RAD51, SPO11, TEX11, TRIP13

Genes annotated directly: involved in, IBA (5):
CNTD1 MSH4 RAD51C RAD54B RAD54L

Further genes annotated to more specific terms (22):
ANKLE1, BRCA2, BRIP1, BRME1, C7H14orf39, CENPS, CENPX, EME1, EME2, ERCC4, FANCM, FIGNL1, FIRRM, HSF2BP, LOC716070, MSH5, MUS81, RMI1, SLX4, SWSAP1, TOP2A, TOP2B

GO term: reciprocal meiotic recombination
The cell cycle process in which double strand breaks are formed and repaired through a single or double Holliday junction intermediate. This results in the equal exchange of genetic material between non-sister chromatids in a pair of homologous chromosomes. These reciprocal recombinant products ensure the proper segregation of homologous chromosomes during meiosis I and create genetic diversity.
Identifier: GO:0007131
Synonyms: gene conversion with reciprocal crossover
Parent terms: is a reciprocal homologous recombination; is a meiotic cell cycle process; part of meiosis I
Child terms with annotated genes: meiotic joint molecule formation (1); resolution of meiotic recombination intermediates (14); meiotic DNA double-strand break processing involved in reciprocal meiotic recombination (1); meiotic strand invasion involved in reciprocal meiotic recombination (1); chiasma assembly (3); double-strand break repair involved in meiotic recombination (9)
